Organism: Caenorhabditis elegans
Source: Gene Ontology annotations
Aspect: biological process
Evidence codes: IBA biological aspect of ancestor; IMP mutant phenotype

Genes annotated directly (2):
- osm-3 (Osmotic avoidance abnormal protein 3): involved in, IBA
- syd-1 (Rho GTPase-activating protein syd-1): involved in, IMP PMID:12379863; IBA

Further genes annotated to more specific terms (274):
ncam-1, maph-1.2, osm-1, rac-2, ced-10, rme-1, mig-10, bbs-9, catp-8, clec-38, unc-70, cdk-5, clr-1, dyf-19, prmn-1, maph-1.1, Y57G11C.22, abi-1, arl-13, apl-1, rin-1, seu-1, hlh-32, mnr-1, dyf-13,
crml-1, hlh-16, enu-3.1, unc-42, lim-6, pxf-1, enu-3.5, alfa-1, unc-39, sax-2, M04G7.2, plx-2, R02E12.4, syg-2, madd-4, fax-1, mlk-1, unc-3, ZK616.65, gex-3, gskl-1, F20H11.4, unc-129, tmem-231, ptp-3,
K07C11.10, manf-1, lin-11, zig-1, nid-1, tag-77, unc-5, mel-11, bbs-8, mau-2, unc-44, spe-10, Y39A3A.4, osm-5, dma-1, zag-1, cwn-2, efn-2, lam-1, T07F12.4, ast-1, zig-3, bbs-4, K04F10.2, tmem-218,
osm-6, cam-1, cnd-1, kpc-1, svh-1, fkh-2, F54F2.7, sad-1, cdh-8, lag-1, vab-8, dmd-3, fkh-9, dlk-1, exc-5, ift-81, mig-2, gcy-8, mkk-4, sut-6, mksr-2, osm-12, mks-1, hlh-31, wsp-1,
xbx-1, zfr-1, kap-1, lrk-1, unc-130, cle-1, ift-43, unc-101, nphp-1, Y48G9A.9, pde-1, tax-2, lin-12, klp-7, bug-1, syg-1, unc-76, efn-3, apx-1, unc-6, klc-2, pry-1, rack-1, rig-3, sax-3,
pak-1, smp-1, nab-1, fln-1, daf-25, pde-5, grdn-1, bbs-2, unc-119, sel-12, ten-1, dyf-11, efn-4, cdh-12, dyf-7, madd-2, klp-11, mks-6, act-5, cdh-1, dyf-2, pxn-2, nmgp-1, gasr-8, dex-1,
arl-6, src-1, R06F6.8, mks-5, che-12, tmem-107, unc-33, fer-1, dyf-6, ceh-17, daf-11, unc-40, epi-1, bbs-1, C49H3.3, tctn-1, che-10, elmd-1, mec-3, rilp-1, arl-3, col-99, ccep-290, lin-32, cfap-20,
lin-18, sor-3, cdkl-1, odr-3, cdh-5, tax-4, ptp-8, che-13, che-11, ina-1, unc-51, enu-3.3, hyls-1, ddr-2, mab-20, lin-23, klp-20, rig-6, kal-1, txdc-15, ift-74, egl-46, ngn-1, fmi-1, ptrg-1,
vab-1, sax-1, enu-3.6, Y71G12B.31, dct-14, rab-28, sym-4, ccep-97, famh-161, unc-53, C34F6.10, dyf-1, hmr-1, ift-20, tmem-17, dgn-1, spas-1, unc-30, ddr-1, cdh-4, svh-2, axl-1, ifta-1, dep-1, kcc-3,
smp-2, wrk-1, F52B5.2, sop-2, jbts-14, mksr-1, cebp-1, ttx-3, egl-44, nphp-4, spon-1, ifta-2, Y47G6A.5, unc-115, mks-2, daf-10, dyf-5, cdka-1, Y71H2AM.12, Y105C5A.24, dhc-3, tmem-138, rpm-1, cdc-14, slt-1,
hlh-17, ift-139, F59G1.4, lam-2, wve-1, pmk-3, C33F10.8, rhgf-1, zig-11, enu-3.2, max-2, mup-2, lim-7, pink-1, mig-15, dgn-2, bbs-5, T28F4.3, cmk-1, che-3, maph-1.3, mks-3, dyf-3, gex-2

GO term: cell projection organization
A process that is carried out at the cellular level which results in the assembly, arrangement of constituent parts, or disassembly of a prolongation or process extending from a cell, e.g. a flagellum or axon.
Identifier: GO:0030030
Synonyms: cell projection organisation
Parent terms: is a cellular component organization
Child terms with annotated genes: cell projection assembly (90); cell projection morphogenesis (145); plasma membrane bounded cell projection organization (270)
